# WRKY33 binding targets

Organism: Arabidopsis thaliana
Source: Plant Cistrome DAP-seq (O'Malley et al. 2016)
Assay: DAP-seq on native, methylated leaf genomic DNA
Peaks: 5593
Target rule: peak summit from 1,000 bp upstream to 200 bp downstream of the gene start

Genes with a peak near their start (2310):
2A6, A/N-InvD, AAC2, AAO3, AAP6, ABCA7, ABCB11, ABCB12, ABCB17, ABCC11, ABCG28, ABCG42, ABCI12, ABR1, ACA1, ACA2, ACBP5, ACLA-1, ACO2, ACS5, ACT11, ACX1, ADS2, AGC2-1, AGD13,
AGL15, AGL44, AGL57, AGL64, AGL66, AGL91, AGL95, AGL97, AGO4, AGP11, AGP16, AGP2, AGP6, AHP5, AIR12, AL3, AL4, ALF5, ALG10, alpha-ADR, ALPHA-SNAP2, ALPHA-VPE, AMT1;1, AMY2, AN,
ANN5, ANX1, AOC3, APC8, APL1, APRR6, APTX, ARF2, ARF8, ARFA1E, ARFD1A, ARI15, ARR6, ASB1, ASG7, AT1G01100, AT1G01115, AT1G01350, AT1G01570, AT1G01660, AT1G01980, AT1G02360, AT1G02405, AT1G02410, AT1G02475,
AT1G02490, AT1G02610, AT1G02620, AT1G03030, AT1G03210, AT1G03370, AT1G03590, AT1G03660, AT1G03740, AT1G04171, AT1G04330, AT1G04420, AT1G04500, AT1G04501, AT1G04645, AT1G05085, AT1G05450, AT1G05575, AT1G05675, AT1G05700, AT1G05710, AT1G06135, AT1G06330, AT1G06700, AT1G06790,
AT1G06840, AT1G06923, AT1G07160, AT1G07170, AT1G07175, AT1G07473, AT1G07476, AT1G07485, AT1G08210, AT1G08350, AT1G08360, AT1G09195, AT1G09370, AT1G09410, AT1G09645, AT1G10040, AT1G10050, AT1G10180, AT1G10190, AT1G10340, AT1G10417, AT1G10490, AT1G10745, AT1G10850, AT1G10900,
AT1G11040, AT1G11050, AT1G11200, AT1G11300, AT1G11320, AT1G11370, AT1G11490, AT1G11500, AT1G11572, AT1G11730, AT1G11740, AT1G11925, AT1G12010, AT1G12030, AT1G12070, AT1G12211, AT1G12380, AT1G12760, AT1G13000, AT1G13010, AT1G13310, AT1G13380, AT1G13480, AT1G13485, AT1G13520,
AT1G13550, AT1G13607, AT1G13609, AT1G13680, AT1G13750, AT1G14180, AT1G14450, AT1G14455, AT1G14600, AT1G14990, AT1G15030, AT1G15400, AT1G15410, AT1G15450, AT1G15530, AT1G15540, AT1G15670, AT1G15825, AT1G15830, AT1G15885, AT1G15890, AT1G16100, AT1G16260, AT1G16270, AT1G16635,
AT1G16640, AT1G16670, AT1G17010, AT1G17145, AT1G17147, AT1G17150, AT1G17160, AT1G17330, AT1G17450, AT1G17640, AT1G17850, AT1G17860, AT1G18382, AT1G18390, AT1G18485, AT1G19240, AT1G19380, AT1G19860, AT1G19880, AT1G20380, AT1G20515, AT1G21520, AT1G21730, AT1G21928, AT1G21940,
AT1G22040, AT1G22330, AT1G22540, AT1G22550, AT1G22651, AT1G22810, AT1G23100, AT1G23201, AT1G23330, AT1G23510, AT1G23710, AT1G23830, AT1G23840, AT1G24062, AT1G24148, AT1G24330, AT1G24440, AT1G25460, AT1G26100, AT1G26270, AT1G26380, AT1G26410, AT1G26420, AT1G26430, AT1G26470,
AT1G26690, AT1G26771, AT1G26773, AT1G26930, AT1G27020, AT1G27695, AT1G27890, AT1G28250, AT1G28710, AT1G28740, AT1G28750, AT1G28830, AT1G28840, AT1G28850, AT1G28930, AT1G28940, AT1G28950, AT1G28990, AT1G29357, AT1G29670, AT1G30020, AT1G30060, AT1G30540, AT1G30550, AT1G30630,
AT1G30660, AT1G30700, AT1G30720, AT1G30730, AT1G30755, AT1G30757, AT1G30780, AT1G31175, AT1G31220, AT1G32720, AT1G33475, AT1G33590, AT1G33600, AT1G33610, AT1G33840, AT1G33880, AT1G33930, AT1G34320, AT1G34470, AT1G35340, AT1G35430, AT1G35537, AT1G36060, AT1G36622, AT1G36970,
AT1G43680, AT1G45229, AT1G45238, AT1G45240, AT1G45242, AT1G45244, AT1G47400, AT1G47497, AT1G48490, AT1G48640, AT1G48950, AT1G48970, AT1G49000, AT1G49020, AT1G49030, AT1G49032, AT1G49790, AT1G49800, AT1G50180, AT1G51270, AT1G51370, AT1G51620, AT1G51645, AT1G51790, AT1G51805,
AT1G51820, AT1G51823, AT1G51850, AT1G51860, AT1G51920, AT1G52050, AT1G52200, AT1G52900, AT1G53110, AT1G53163, AT1G53325, AT1G53330, AT1G53350, AT1G53625, AT1G53635, AT1G53660, AT1G54355, AT1G54445, AT1G54450, AT1G54700, AT1G55270, AT1G55450, AT1G55460, AT1G55690, AT1G55700,
AT1G55830, AT1G55980, AT1G56140, AT1G56415, AT1G56460, AT1G56540, AT1G57700, AT1G57906, AT1G58225, AT1G59570, AT1G59835, AT1G59865, AT1G59910, AT1G60380, AT1G60420, AT1G60783, AT1G60830, AT1G60970, AT1G61100, AT1G61400, AT1G61420, AT1G61460, AT1G61470, AT1G61475, AT1G61480,
AT1G61490, AT1G61730, AT1G61750, AT1G62270, AT1G62301, AT1G63522, AT1G63530, AT1G63580, AT1G63660, AT1G63740, AT1G63750, AT1G63820, AT1G63830, AT1G64330, AT1G64385, AT1G64680, AT1G64830, AT1G64840, AT1G64910, AT1G65481, AT1G65483, AT1G65486, AT1G65500, AT1G65690, AT1G65720,
AT1G65845, AT1G65850, AT1G66780, AT1G66790, AT1G66855, AT1G66910, AT1G66920, AT1G67270, AT1G67310, AT1G67410, AT1G67620, AT1G67635, AT1G67910, AT1G67920, AT1G67930, AT1G68110, AT1G68220, AT1G68470, AT1G68680, AT1G68730, AT1G68920, AT1G69000, AT1G69050, AT1G69250, AT1G69660,
AT1G69790, AT1G69980, AT1G70185, AT1G70200, AT1G70420, AT1G70590, AT1G70810, AT1G71080, AT1G71170, AT1G71691, AT1G71730, AT1G71740, AT1G72060, AT1G72110, AT1G72120, AT1G72290, AT1G72860, AT1G72870, AT1G72880, AT1G73325, AT1G73740, AT1G73875, AT1G73980, AT1G74300, AT1G74360,
AT1G74440, AT1G74448, AT1G74610, AT1G74620, AT1G74680, AT1G74750, AT1G74770, AT1G74780, AT1G74790, AT1G74870, AT1G74990, AT1G75163, AT1G75710, AT1G75900, AT1G76070, AT1G76120, AT1G76440, AT1G76450, AT1G76580, AT1G76600, AT1G76610, AT1G76640, AT1G76780, AT1G77290, AT1G77525,
AT1G77655, AT1G77765, AT1G77992, AT1G78190, AT1G78460, AT1G78830, AT1G79130, AT1G80450, AT2G01010, AT2G01023, AT2G01560, AT2G01740, AT2G02060, AT2G02515, AT2G02730, AT2G03020, AT2G03250, AT2G03810, AT2G03821, AT2G03955, AT2G04046, AT2G04115, AT2G04500, AT2G04740, AT2G04860,
AT2G04910, AT2G05140, AT2G06025, AT2G06090, AT2G07180, AT2G07190, AT2G08986, AT2G13665, AT2G14635, AT2G14830, AT2G14878, AT2G15170, AT2G15780, AT2G15830, AT2G16530, AT2G17525, AT2G17723, AT2G17740, AT2G17760, AT2G18162, AT2G18320, AT2G19460, AT2G20110, AT2G20350, AT2G20463,
AT2G20830, AT2G20835, AT2G21010, AT2G21230, AT2G21930, AT2G22230, AT2G23200, AT2G23270, AT2G23321, AT2G23450, AT2G23520, AT2G23820, AT2G23970, AT2G24030, AT2G24130, AT2G24170, AT2G24600, AT2G24620, AT2G24693, AT2G24735, AT2G25250, AT2G25300, AT2G25305, AT2G25355, AT2G25410,
AT2G25870, AT2G26380, AT2G26970, AT2G27310, AT2G27320, AT2G27590, AT2G28755, AT2G28990, AT2G29065, AT2G29790, AT2G29995, AT2G30000, AT2G30220, AT2G30660, AT2G30985, AT2G31018, AT2G31345, AT2G31420, AT2G31425, AT2G31800, AT2G31810, AT2G31990, AT2G32090, AT2G32220, AT2G32295,
AT2G32340, AT2G32520, AT2G32580, AT2G32600, AT2G33140, AT2G33170, AT2G33350, AT2G33780, AT2G33847, AT2G33890, AT2G33900, AT2G33930, AT2G33940, AT2G33950, AT2G33960, AT2G34330, AT2G34350, AT2G34930, AT2G35030, AT2G35208, AT2G35250, AT2G35260, AT2G35390, AT2G35410, AT2G35640,
AT2G35910, AT2G36255, AT2G36260, AT2G36410, AT2G36440, AT2G37440, AT2G37670, AT2G37800, AT2G37820, AT2G37880, AT2G37975, AT2G38255, AT2G38550, AT2G38680, AT2G38870, AT2G39040, AT2G39390, AT2G39400, AT2G39415, AT2G39420, AT2G39518, AT2G39530, AT2G39540, AT2G39580, AT2G39960,
AT2G39980, AT2G40010, AT2G40020, AT2G40113, AT2G40205, AT2G40745, AT2G40760, AT2G40765, AT2G40920, AT2G40995, AT2G41178, AT2G41550, AT2G41640, AT2G41750, AT2G41790, AT2G41810, AT2G41920, AT2G42020, AT2G42060, AT2G42110, AT2G42770, AT2G42780, AT2G43590, AT2G43620, AT2G43630,
AT2G43690, AT2G43890, AT2G44090, AT2G44220, AT2G44290, AT2G44360, AT2G44770, AT2G45406, AT2G45620, AT2G45730, AT2G45850, AT2G46494, AT2G46535, AT2G46735, AT2G46915, AT2G47380, AT2G47550, AT2G47630, AT2G47680, AT2G47690, AT2G47820, AT3G01230, AT3G01323, AT3G01328, AT3G01329,
AT3G01331, AT3G01400, AT3G01513, AT3G01820, AT3G01830, AT3G01961, AT3G02250, AT3G02590, AT3G02790, AT3G02840, AT3G03670, AT3G03680, AT3G03700, AT3G03828, AT3G03845, AT3G03990, AT3G04220, AT3G04250, AT3G04360, AT3G04700, AT3G04721, AT3G04854, AT3G05390, AT3G05460, AT3G05540,
AT3G05545, AT3G05700, AT3G06142, AT3G06920, AT3G07030, AT3G07200, AT3G07380, AT3G07500, AT3G07510, AT3G07600, AT3G08600, AT3G09000, AT3G09010, AT3G09020, AT3G09030, AT3G09040, AT3G09050, AT3G09060, AT3G09830, AT3G09960, AT3G10195, AT3G10200, AT3G10250, AT3G10430, AT3G10720,
AT3G11402, AT3G11420, AT3G11640, AT3G11825, AT3G12030, AT3G12040, AT3G12100, AT3G12150, AT3G12410, AT3G12900, AT3G12910, AT3G12950, AT3G13030, AT3G13335, AT3G13500, AT3G13525, AT3G13560, AT3G13594, AT3G13662, AT3G13800, AT3G13880, AT3G14140, AT3G14740, AT3G15357, AT3G15430,
AT3G15518, AT3G15548, AT3G15550, AT3G15710, AT3G16175, AT3G16300, AT3G16565, AT3G16712, AT3G16940, AT3G17120, AT3G17140, AT3G17150, AT3G17225, AT3G17410, AT3G17770, AT3G17780, AT3G17850, AT3G17920, AT3G18250, AT3G18450, AT3G18620, AT3G18640, AT3G18790, AT3G18930, AT3G19010,
AT3G19360, AT3G19610, AT3G19660, AT3G19663, AT3G19790, AT3G19800, AT3G20160, AT3G20260, AT3G20270, AT3G20380, AT3G20430, AT3G20920, AT3G20930, AT3G21340, AT3G21351, AT3G21620, AT3G21650, AT3G21781, AT3G22030, AT3G22060, AT3G22160, AT3G22250, AT3G22350, AT3G22430, AT3G22510,
AT3G23160, AT3G23320, AT3G24065, AT3G24510, AT3G24570, AT3G24580, AT3G24610, AT3G25400, AT3G25840, AT3G25990, AT3G26910, AT3G26934, AT3G26950, AT3G27090, AT3G27150, AT3G27400, AT3G27416, AT3G27420, AT3G27845, AT3G27930, AT3G28480, AT3G28580, AT3G28940, AT3G29000, AT3G29785,
AT3G30390, AT3G31051, AT3G33187, AT3G41761, AT3G42550, AT3G42970, AT3G43240, AT3G44170, AT3G44700, AT3G44718, AT3G44800, AT3G44980, AT3G45410, AT3G45440, AT3G45638, AT3G45670, AT3G45690, AT3G45790, AT3G46110, AT3G46140, AT3G46190, AT3G46280, AT3G46310, AT3G46600, AT3G46680,
AT3G46690, AT3G46850, AT3G46920, AT3G46930, AT3G46990, AT3G47090, AT3G47100, AT3G47110, AT3G47380, AT3G47543, AT3G47550, AT3G47830, AT3G48180, AT3G48205, AT3G48208, AT3G48209, AT3G48237, AT3G48240, AT3G48420, AT3G48440, AT3G48570, AT3G48640, AT3G48710, AT3G49130, AT3G49200,
AT3G49370, AT3G49400, AT3G49410, AT3G49610, AT3G50160, AT3G50180, AT3G50210, AT3G50651, AT3G50764, AT3G50845, AT3G50860, AT3G51330, AT3G51340, AT3G51350, AT3G51360, AT3G51450, AT3G51950, AT3G52105, AT3G52170, AT3G52520, AT3G52610, AT3G53080, AT3G53170, AT3G53600, AT3G53770,
AT3G53810, AT3G54520, AT3G54530, AT3G54680, AT3G54740, AT3G54780, AT3G55050, AT3G55252, AT3G55410, AT3G55672, AT3G55677, AT3G55780, AT3G55790, AT3G56200, AT3G56610, AT3G57280, AT3G57400, AT3G57460, AT3G57480, AT3G57630, AT3G57640, AT3G57700, AT3G57730, AT3G57740, AT3G57790,
AT3G57960, AT3G58310, AT3G58520, AT3G58600, AT3G58610, AT3G58720, AT3G58770, AT3G59052, AT3G59310, AT3G59570, AT3G59695, AT3G59800, AT3G60090, AT3G60370, AT3G60420, AT3G60540, AT3G61113, AT3G61118, AT3G61160, AT3G61560, AT3G61610, AT3G61763, AT3G61770, AT3G61800, AT3G62080,
AT3G62200, AT3G62220, AT3G62280, AT3G62840, AT3G62850, AT3G62988, AT3G63070, AT3G63380, AT4G00005, AT4G00200, AT4G00810, AT4G00905, AT4G00955, AT4G01245, AT4G01270, AT4G01700, AT4G01735, AT4G01740, AT4G01780, AT4G01860, AT4G01870, AT4G01890, AT4G01960, AT4G02140, AT4G02250,
AT4G02325, AT4G02410, AT4G03135, AT4G03460, AT4G03480, AT4G03565, AT4G03965, AT4G04480, AT4G04925, AT4G08330, AT4G08360, AT4G08691, AT4G08850, AT4G08990, AT4G09110, AT4G09120, AT4G09130, AT4G09420, AT4G09630, AT4G10170, AT4G10220, AT4G10510, AT4G10650, AT4G10730, AT4G11000,
AT4G11450, AT4G11521, AT4G11630, AT4G11790, AT4G11930, AT4G11940, AT4G11950, AT4G12010, AT4G12090, AT4G12500, AT4G12840, AT4G12850, AT4G13500, AT4G13550, AT4G14370, AT4G14385, AT4G14390, AT4G14450, AT4G14615, AT4G14815, AT4G14819, AT4G15050, AT4G15053, AT4G15070, AT4G15150,
AT4G15563, AT4G16141, AT4G16162, AT4G16195, AT4G16355, AT4G16400, AT4G16530, AT4G16630, AT4G16650, AT4G16710, AT4G16840, AT4G17215, AT4G17280, AT4G17998, AT4G18000, AT4G18205, AT4G18900, AT4G19220, AT4G19370, AT4G19460, AT4G19520, AT4G19970, AT4G20000, AT4G20080, AT4G20100,
AT4G20770, AT4G20920, AT4G20930, AT4G21213, AT4G21240, AT4G21700, AT4G21720, AT4G22030, AT4G22470, AT4G22530, AT4G22620, AT4G22640, AT4G22840, AT4G22850, AT4G22960, AT4G23090, AT4G23330, AT4G23460, AT4G23470, AT4G23610, AT4G23720, AT4G23860, AT4G23970, AT4G24050, AT4G24090,
AT4G24130, AT4G24160, AT4G24290, AT4G24300, AT4G24310, AT4G24710, AT4G24780, AT4G24970, AT4G25020, AT4G25030, AT4G25170, AT4G25390, AT4G25580, AT4G26190, AT4G26380, AT4G26940, AT4G27120, AT4G27620, AT4G27640, AT4G27657, AT4G27840, AT4G27852, AT4G28150, AT4G28160, AT4G28162,
AT4G28170, AT4G28340, AT4G28350, AT4G28703, AT4G28706, AT4G29260, AT4G29780, AT4G30030, AT4G30640, AT4G31200, AT4G31210, AT4G31460, AT4G31930, AT4G32000, AT4G32105, AT4G32360, AT4G32390, AT4G32460, AT4G32630, AT4G32700, AT4G32924, AT4G32970, AT4G33060, AT4G33080, AT4G33565,
AT4G33620, AT4G33760, AT4G33830, AT4G33910, AT4G33985, AT4G34150, AT4G34170, AT4G34180, AT4G34420, AT4G34550, AT4G34880, AT4G35070, AT4G36430, AT4G36500, AT4G36660, AT4G36945, AT4G36960, AT4G37180, AT4G37550, AT4G37710, AT4G37900, AT4G38480, AT4G38540, AT4G38545, AT4G38550,
AT4G38820, AT4G39230, AT4G39235, AT4G39560, AT4G39580, AT4G39630, AT4G39820, AT4G39830, AT4G39952, AT4G40020, AT5G01130, AT5G01350, AT5G01570, AT5G01670, AT5G01732, AT5G01760, AT5G02021, AT5G02670, AT5G02680, AT5G02920, AT5G03360, AT5G03370, AT5G03380, AT5G03390, AT5G03580,
AT5G03590, AT5G04730, AT5G04760, AT5G04830, AT5G04840, AT5G05060, AT5G05190, AT5G06125, AT5G06370, AT5G06380, AT5G06480, AT5G06560, AT5G06660, AT5G06740, AT5G06990, AT5G07135, AT5G07150, AT5G07360, AT5G07980, AT5G08310, AT5G08450, AT5G08460, AT5G09630, AT5G10150, AT5G10400,
AT5G10410, AT5G10605, AT5G10690, AT5G10695, AT5G10890, AT5G11090, AT5G11130, AT5G11140, AT5G11220, AT5G11250, AT5G11325, AT5G11500, AT5G11970, AT5G12060, AT5G12300, AT5G12340, AT5G13590, AT5G13600, AT5G13890, AT5G13900, AT5G13950, AT5G14210, AT5G14700, AT5G14710, AT5G14980,
AT5G15260, AT5G15265, AT5G15870, AT5G15880, AT5G16110, AT5G16170, AT5G16800, AT5G17262, AT5G17680, AT5G18210, AT5G18360, AT5G18370, AT5G18500, AT5G19230, AT5G19290, AT5G19300, AT5G19350, AT5G19390, AT5G19700, AT5G20060, AT5G21090, AT5G21950, AT5G22270, AT5G22680, AT5G22690,
AT5G22780, AT5G22920, AT5G23510, AT5G23520, AT5G23989, AT5G24040, AT5G24080, AT5G24220, AT5G24240, AT5G24250, AT5G24430, AT5G24610, AT5G24940, AT5G25050, AT5G25080, AT5G25170, AT5G25260, AT5G25320, AT5G25422, AT5G25440, AT5G25450, AT5G25820, AT5G25920, AT5G25930, AT5G26050,
AT5G26180, AT5G27238, AT5G27490, AT5G27495, AT5G27760, AT5G28310, AT5G28320, AT5G28630, AT5G28660, AT5G28823, AT5G28830, AT5G29210, AT5G32450, AT5G32619, AT5G35560, AT5G35950, AT5G36925, AT5G36930, AT5G36980, AT5G37210, AT5G37250, AT5G37474, AT5G37480, AT5G37485, AT5G37490,
AT5G38020, AT5G38160, AT5G38210, AT5G38212, AT5G38250, AT5G38270, AT5G38440, AT5G38900, AT5G38905, AT5G38990, AT5G39020, AT5G39090, AT5G39390, AT5G39430, AT5G39580, AT5G39581, AT5G39770, AT5G39850, AT5G40540, AT5G40590, AT5G40595, AT5G40680, AT5G40690, AT5G40855, AT5G40860,
AT5G40980, AT5G40981, AT5G41100, AT5G41140, AT5G41170, AT5G41660, AT5G41920, AT5G42010, AT5G42325, AT5G42330, AT5G42420, AT5G42440, AT5G42700, AT5G42830, AT5G43211, AT5G44065, AT5G44090, AT5G44380, AT5G44470, AT5G44550, AT5G44568, AT5G44575, AT5G44585, AT5G44590, AT5G44910,
AT5G44920, AT5G44990, AT5G45000, AT5G45240, AT5G45660, AT5G46070, AT5G46325, AT5G46510, AT5G46871, AT5G46915, AT5G46920, AT5G46950, AT5G46960, AT5G47260, AT5G47700, AT5G47710, AT5G47730, AT5G47740, AT5G47860, AT5G48440, AT5G48540, AT5G48605, AT5G48657, AT5G48730, AT5G49525,
AT5G49555, AT5G50030, AT5G50860, AT5G51160, AT5G51180, AT5G51340, AT5G51380, AT5G51400, AT5G51590, AT5G51620, AT5G51730, AT5G51800, AT5G52380, AT5G52530, AT5G52800, AT5G52810, AT5G52840, AT5G53030, AT5G53050, AT5G53070, AT5G53110, AT5G53486, AT5G54062, AT5G54170, AT5G54370,
AT5G54480, AT5G54720, AT5G54780, AT5G54850, AT5G54855, AT5G54860, AT5G55055, AT5G55060, AT5G55100, AT5G55131, AT5G55132, AT5G55350, AT5G55460, AT5G55560, AT5G55600, AT5G55610, AT5G55830, AT5G56260, AT5G56350, AT5G56452, AT5G56960, AT5G57000, AT5G57230, AT5G57820, AT5G57960,
AT5G58610, AT5G58660, AT5G58720, AT5G58740, AT5G58750, AT5G59060, AT5G59070, AT5G59170, AT5G59190, AT5G59260, AT5G59330, AT5G59410, AT5G59450, AT5G59500, AT5G59540, AT5G59680, AT5G59790, AT5G59990, AT5G60000, AT5G60010, AT5G60250, AT5G60310, AT5G60320, AT5G60530, AT5G60750,
AT5G61390, AT5G61400, AT5G61470, AT5G61560, AT5G62260, AT5G62420, AT5G62440, AT5G62460, AT5G62720, AT5G62930, AT5G63168, AT5G63195, AT5G63200, AT5G63490, AT5G63500, AT5G63900, AT5G64120, AT5G64540, AT5G64541, AT5G64830, AT5G64850, AT5G64950, AT5G65166, AT5G65180, AT5G65490,
AT5G65495, AT5G65920, AT5G66080, AT5G66090, AT5G66390, AT5G66420, AT5G66480, AT5G66490, AT5G66590, AT5G66600, AT5G66675, AT5G66790, AT5G67010, AT5G67020, AT5G67340, AT5G67410, AT5G67411, AT5G67630, AT5MAT, ATAUX2-11, ATB' GAMMA, ATBFRUCT1, ATECP31, ATG2, ATHAL3B,
ATHM2, ATL15, ATL2, ATMND1, ATPMEPCRC, ATR2, ATSAC1B, ATSYTF, AUG1, AZG1, B120, BAK1, BAM7, BAP2, BCA6, BFN1, BG1, BGAL3, BGLU27, BGLU3, BIA1, BIN2, BIP2, BLH11, BPEp,
BSK5, BSK7, BSL1, BSU1, BXL3, bZIP2, CAD1, CAF1b, CAM3, CAM9, Cand6, CARA, CARB, CAX4, CAX5, CB5-E, CBL6, CBL7, CBP60G, CCB4, CCOAMT, CCP3, CCR1, CCR4, CCS52A2,
CCX4, CDC45, CDPK19, CEF, CERK1, CES101, CHI, CHIA, CHX16, CHX9, CID5, CIPK21, CK1, ckl4, CKX4, CLE17, CLE6, CLPP6, CLT1, CLV1, CMPG1, CNBT1, CNGC10, CNGC17, CNGC3,
CNGC8, CNX5, COPT6, COS1, COX19-2, CP1, CPK31, CPK32, CPK9, cPT1, CR4, CRCK1, CRCK3, CRK10, CRK11, CRK13, CRK14, CRK15, CRK2, CRK23, CRK24, CRK26, CRK27, CRK3, CRK31,
CRK34, CRK37, CRK5, CRK6, CRL2, CRR22, CSLB01, CSLD5, CSN6B, CTEXP, CW9, CWINV2, CXE13, CYCA2;3, CYCB2;4, CYCD2;1, CYP705A12, CYP705A20, CYP705A33, CYP705A6, CYP71B21, CYP71B24, CYP71B34, CYP71B7, CYP76C7,
CYP78A8, CYP81D3, CYP81D5, CYP81D7, CYP81D8, CYP81K1, CYP82C2, CYP82C3, CYP82C4, CYP83A1, CYP83B1, CYP96A13, CYSC1, CYT1, DABB1, DAF1, DEL1, DGK2, DIN10, DIN2, DL1B, DL1C, DLAH, DMP1, DMT2,
DRB5, DREB2C, DRIP1, DWF4, ECA2, EDA21, EDA3, EDA36, EDA39, EDA8, EDL3, EDS5, EER4, ELF4-L1, ELF5A-3, EM1, EMB1290, emb1513, emb1967, emb2739, EMB2744, emb2746, EMB2766, EMB2768, EMB2769,
EMB3123, EMB3137, ENGase85A, ENODL6, ENP, EP1, EP3, EPC1, EPF1, ERD5, ERF14, ERF53, ERF9, ERL1, ERO1, ERO2, ERS, ESP, ETG1, EXLA3, EXO70C2, EXO70E2, EXO70F1, EXO70H1, EXO70H2,
EXO70H7, EXPA14, EXPA23, EXPA25, FAH1, FBH1, FBW2, FCLY, FdC1, FDM1, FEY, FEZ, FH4, Fh5, FH8, FIO1, FKF1, FLS4, FQR1, FRK1, FRS4, FRU, FUS3, G-TMT, G18F,
GA2OX4, GalAK, GAMMA CAL1, GAMMA-H2AX, GASA1, GATA13, GATA16, GATA3, GAUT6, GB1, GCP4, GCS1, GER1, GER2, GGPS4, GH9B16, GH9B17, GLIP4, GLP5, GLR2.1, GLR2.5, GLR3.3, GOS11, GPAT3, GPCR,
GRF7, GRP14, GRP19, GRP2, GRP2B, GRXC2, GS2, GSA1, GSA2, GSO1, GSTF7, GSTU10, GSTU3, GSTU8, GSTZ1, HA4, HA7, HAC4, HAE, HAG2, HAOX1, HAT14, HAT3, HB-2, HB-7,
HB17, HB18, HB24, HB25, HB26, HB4, HBI1, HBP5, HDG1, HEMA2, HEMA3, hemb2, HIK, HLECRK, HMA5, HMGB4, HMT3, HO4, HR3, HRB1, HRS1, HSL1, HSP23.6-MITO, HVA22J, HXK2,
I-2, IAA14, IAA30, IAR4, IBM1, ICE1, ICK3, IDD1, IDL1, IGMT2, IGMT3, IIL1, ILL3, ILR3, INT4, iPGAM2, IPK2a, IPT7, IQD18, IQD24, IRT1, IRX1, IWS1, J3, KCS7,
Kin3, KIPK, KT1, KU70, KUP7, LAC10, LAC17, LACS3, LACS4, LAG13, LBD26, LBD5, LCR12, LCR21, LCR24, LCR27, LCR29, LCR36, LCR37, LCR38, LCR39, LCR43, LCR47, LCR59, LCR6,
LCR60, LCR61, LCR67, LCV3, LDOX, LEA14, LECRKA4.1, LECRKA4.3, LEJ1, LHCB6, LHT7, LigB, LOG3, LOG4, LOG5, LOL2, LOV1, LPA1, LPPepsilon1, LPPepsilon2, LSF1, LSH4, LUH, LUL3, LUL4,
LUT1, LUT2, LYK4, LYK5, LYM2, MAML-4, MAP1B, MAP70-2, MAPKKK5, MC2, MCM2, MED10A, MED6, MEE39, MEF3, MEK1, MES14, MET1, MGH3, MGP, MGT5, MIM, MIPS1, MIR166e, MIR168b,
MIR426, MIR776, MIR778, MIR780, MIR829, MIR845a, MIR870, MKK2, MKS1, MLO12, MLO6, MLP43, MMD1, MPK15, MPK17, MPK2, MPK3, MPK5, MRPL11, MS2, MSRB2, MTHFR1, MTM2, MTP11, MUB4,
MUM2, MUR4, MVD1, MYB1, MYB10, MYB108, MYB120, MYB2, MYB23, MYB25, MYB4, MYB41, MYB51, MYB64, NAC001, NAC032, NAC038, NAC044, NAC052, NAC071, NAC094, NAK, NBR1, NDL2, NDT1,
NEK5, NGA1, NHL3, NHO1, NiaP, NIP3;1, NIP4;1, NIP4;2, NodGS, NP1, NPC1, NPL41, NPR4, NPY5, NRPB10, NRPB12, NRPB3, NRPD2B, NRPD7, NS1, NSL1, NTMC2T4, NTRC, NUC-L2, NUDT20,
NUDX25, OASA1, OASA2, OBE1, OCT2, OCT6, OEP7, OFP17, OFP4, OGG1, OPCL1, OPT1, OPT9, ORP1A, ORP3C, OSB3, OTP87, OVA5, OWL1, P5CS2, PA200, PAB2, PAKRP1, PAO3, PAP1,
PAP14, PAP9, PAPS2, PAT1, PBL1, PBS2, PC-MYB1, PDE312, PDE337, PDLP4, PDS3, PDX2, pEARLI4, PEN2, PEN3, PEPKR1, PEPR1, PER4, PERK10, PERK9, PES2, PEX11A, PEX11D, PFI, PGIP1,
PGR5-LIKE A, PH1, PHS1, PHT1;9, PHT4;3, PHYE, PIP5K9, PIRL1, PIRL2, PIRL6, PLC1, PLDBETA1, PLL2, PLL3, PMI15, PMP22, PnsL4, POLA2, Pol{lambda}, PP2-A5, PP2-B13, PP2-B14, PP2-B5, PP2-B6, PP2C5,
PPD5, PPI2, PPX2, PR4, PRA1.G2, PRD3, PROPEP2, PROPEP3, PROT2, PRP40A, PRS3, PRX52, PSAD-2, PSD1, PSD2, PSF1, PSK1, PSK3, PSK6, PSRP3/1, PSY1, PSY1R, PTAC12, PTAC15, PTAC18,
PTEN1, PTI1-4, PUB12, PUB14, PUB22, PUB23, PUB24, PUB29, PUB54, PUM13, PUP18, PUP7, PUP8, PWP2, PYD2, PYRB, QSOX1, QWRF7, RABA1e, RABA6b, RAD51, RAD9, RALFL18, RALFL21, RALFL30,
RAP2.10, RAP2.7, RBL6, RBOHD, RD28, REM22, RGLG2, RGXT2, RHD3, RHF1A, RHS12, RHS19, RIN13, RIN3, RIN4, RK3, RKD3, RKD4, RLP13, RLP15, RLP2, RLP20, RLP22, RLP30, RLP32,
RLP38, RLP4, RLP46, RLP5, RLP52, RLP9, RNR1, ROPGEF1, ROPGEF4, ROPGEF6, RPA, RPA70D, RPL12-C, RPL24A, RPM1, rps15ab, RPS2, RPT2a, RRA3, RRS1, RTFL11, RTFL12, RTFL4, RTL1, RTL2,
S6K2, SAE1A, SAE2, SAG20, SAG21, SAG24, SAP10, SAUR21, SBT5.4, SCAR4, SCE1, SCL13, SCL8, SCPL19, SCRL21, SCRL26, SCRL9, SD2-5, SDH1-2, SDH2-3, SDR3, SDR5, SEC, SEC14, SEC1B,
SEF, SEN2, SERK5, SERPIN1, SIEL, SIP1A, SIS, SK 11, SK32, SKdZeta, SKIP2, sks11, sks4, SKS6, sks8, sks9, SLY2, SMP1, SNAP33, SNOR37-2, SOBIR1, SOFL1, SOL1, SPHK2, SPL1,
SPL12, SPPA, SPS1F, SPT42, SQD2, SRF2, SRO1, SRS2, STN7, STOP1, STT3A, SUB1, SUVH4, SUVR1, SUVR2, SWEET2, SWI3C, SWP, SYP111, SYP112, SYP121, SYP122, SYP32, SYP73, SZF1,
TAF4B, TAG1, TAS1C, TAS3, TBL15, TBL30, TBL45, TBP1, TCP20, TEJ, TET13, TFIIS, TFL1, TGG1, THH1, THO7, TI1, TIF3H1, TMKL1, TOC34, TOM22-I, TOP1BETA, TOP3A, TPP, TPR10,
TRI, TRM3, TRX-M4, TRX2, TSD2, TT10, TT2, TTA1, TTL3, TTL4, TUB2, U2.2, U2.5, UBC33, UBC4, UBP11, UBP1B, UBP20, UBP21, UCC2, UF3GT, UGT71C5, UGT76C2, UGT87A2, UKL2,
ULP1A, UPS1, UPS3, UVH3, UVR8, VAMP725, VCL1, VGDH1, VIK, VMA10, VPS26A, VPS45, VSR5, VSR6, VTC5, WAK2, WAKL10, WAKL2, WAKL4, WAKL5, WAKL6, WAVH2, WNK2, WOL, WOX14,
WOX4, WRKY15, WRKY19, WRKY26, WRKY29, WRKY30, WRKY33, WRKY35, WRKY40, WRKY41, WRKY47, WRKY50, WRKY51, WRKY53, WRKY55, WRKY72, WRKY8, XBAT34, XGD1, XLG2, XPO1B, XRCC4, XT2, XTH12, XTH2,
YDA, YLS7, YLS9, YSL7, ZAC, ZAR1, ZAT11, ZPR1, ZPR4, ZWI

Family: WRKY
Product: WRKY DNA-binding protein 33
GEO sample: GSM1925711
